GO term: L-2-aminoadipate:2-oxoglutarate transaminase activity
Species: Danio rerio
Database: Gene Ontology annotations
Description: Catalysis of the reaction: L-2-aminoadipate + 2-oxoglutarate = 2-oxoadipate + L-glutamate.
Identifier: GO:0047536
Synonyms: 2-aminoadipate aminotransferase activity; 2-aminoadipate transaminase activity
Parent terms: is a transaminase activity
Aspect: molecular function
Evidence codes: IEA electronic annotation

Genes annotated directly (1):
- aadat (aminoadipate aminotransferase): enables, IEA
